# membrane organization

Organism: Homo sapiens
Source: Harmonizome dataset GO Biological Process Annotations 2023
Set type: biological process
Association: gene-biological process associations from curated gene annotations
Measurement: association by literature curation

A process which results in the assembly, arrangement of constituent parts, or disassembly of a membrane. A membrane is a double layer of lipid molecules that encloses all cells, and, in eukaryotes, many organelles; may be a single or double lipid bilayer; also includes associated proteins. (Gene Ontology, GO_0061024)

Genes (168):
SERP1, VAPB, CEP55, SPAST, RIMS1, KIF20A, GRIN3B, WASL, VAPA, DNM2, NUP155, STX18, MFN2, BAIAP2L2, PIK3C2A, NHERF1, TOR1AIP2, DMPK, SYNJ1, SH3GLB2, NPC1, MYADM, FNBP1L, VPS37B, SNF8,
SAR1B, VAMP2, VPS25, CHMP4C, EXOC6B, NEMP1, PLAAT3, REEP4, PPT1, UBAP1, CHMP4A, CR1, REEP1, REEP5, UBXN2B, STX11, GCA, OCRL, TMCC1, VAMP3, TMEM170A, VTI1B, AZIN2, TSG101, CHMP1B,
VPS4B, STAM, DNM1L, SYNGR2, DBNL, GLTP, SPTBN1, TRDN, CHMP1A, EXOC2, EXOC4, MTSS2, CHMP3, CHMP7, CHMP5, CIBAR1, PRKCI, ESYT1, MTCH1, CAV3, ACE2, ATP2C1, PICALM, NSFL1C, RABEP1,
LMNA, RTP5, BIN1, VPS37D, CLN3, S100A10, FCHO2, SYNJ2, USO1, EXOC8, STAM2, GLTPD2, STEEP1, ANK2, RABIF, VPS36, LEMD2, CHMP2A, A4GALT, CERT1, EXOC3, HGS, LMNB1, HACE1, VPS37C,
TMEM33, REEP3, LPCAT2, TLCD1, DPP4, SNAP29, VPS28, NUP93, NAPA, OPA1, TIMM50, UBXN2A, TOR1A, MVB12A, PICK1, LPCAT3, TTPA, EXOC7, RTP3, CORO1C, ANK3, DCSTAMP, VPS4A, RTP4, TOR1B,
ANXA2, OTOF, CHRNB1, MITD1, CHMP4BP1, BLTP1, EXOC6, CNTN2, CHP1, SYNGR1, PLEKHA8P1, TMEM43, ATP10B, PDCD6IP, RTP1, PIP5K1C, SNAP23, EGFR, CCDC88A, NAPG, SNX3, RTP2, OSBPL2, TOR1AIP1, VPS33B,
CHMP2B, SGCZ, CPTP, BLTP3B, SYP, EXOC5, VPS37A, SH3GLB1, AP3D1, EMD, LMNB2, CHMP6, AP2M1, TLCD2, CTDNEP1, HSPA8, SAR1A, AAK1

Link: http://amigo.geneontology.org/amigo/term/GO_0061024
